Organism: Homo sapiens
Source: miEAA, NPInter mature

microRNAs (40):
- hsa-miR-100-3p
- hsa-miR-127-3p
- hsa-miR-138-2-3p
- hsa-miR-16-2-3p
- hsa-miR-181a-2-3p
- hsa-miR-181a-3p
- hsa-miR-193a-3p
- hsa-miR-195-3p
- hsa-miR-205-3p
- hsa-miR-2053
- hsa-miR-2113
- hsa-miR-218-1-3p
- hsa-miR-218-2-3p
- hsa-miR-22-3p
- hsa-miR-3119
- hsa-miR-3140-3p
- hsa-miR-32-3p
- hsa-miR-320a-3p
- hsa-miR-320b
- hsa-miR-320c
- hsa-miR-320d
- hsa-miR-340-3p
- hsa-miR-370-3p
- hsa-miR-4263
- hsa-miR-4282
- hsa-miR-4458
- hsa-miR-4500
- hsa-miR-490-3p
- hsa-miR-511-5p
- hsa-miR-513a-3p
- hsa-miR-526b-3p
- hsa-miR-548c-3p
- hsa-miR-548l
- hsa-miR-548x-3p
- hsa-miR-561-3p
- hsa-miR-590-3p
- hsa-miR-649
- hsa-miR-659-3p
- hsa-miR-9-3p
- hsa-miR-98-5p

microRNA set: ONECUT1
